GO term: gliogenesis
Species: Macaca mulatta
Database: Gene Ontology annotations
Description: The process that results in the generation of glial cells. This includes the production of glial progenitors and their differentiation into mature glia.
Identifier: GO:0042063
Synonyms: glial cell generation
Parent terms: is a neurogenesis
Child terms with annotated genes: glial cell migration (15); glial cell differentiation (82); glial cell proliferation (10); glial cell growth (1); oligodendrocyte progenitor proliferation (2)
Aspect: biological process
Evidence codes: IBA biological aspect of ancestor; IEA electronic annotation

Genes annotated directly (4):
- CDK6 (cyclin dependent kinase 6): involved in, IEA
- GCM1 (glial cells missing transcription factor 1): involved in, IBA
- GCM2 (glial cells missing transcription factor 2): involved in, IBA
- METTL14 (methyltransferase 14, N6-adenosine-methyltransferase non-catalytic subunit): involved in, IEA

Further genes annotated to more specific terms (103):
- RAF1 (Raf-1 proto-oncogene, serine/threonine kinase)
- FA2H (fatty acid 2-hydroxylase)
- PTPRZ1 (protein tyrosine phosphatase receptor type Z1)
- ZMIZ1 (zinc finger MIZ-type containing 1)
- ADAT2 (adenosine deaminase tRNA specific 2)
- EIF2B1 (eukaryotic translation initiation factor 2B subunit alpha)
- TGFB2 (transforming growth factor beta 2)
- CSPG5 (chondroitin sulfate proteoglycan 5)
- CSF1R (colony stimulating factor 1 receptor)
- HES5 (hes family bHLH transcription factor 5)
- PI4KA (phosphatidylinositol 4-kinase alpha)
- SRGAP2 (SLIT-ROBO Rho GTPase activating protein 2)
- APP (amyloid beta precursor protein)
- RTN4 (reticulon 4)
- SUN1 (Sad1 and UNC84 domain containing 1)
- CUL4B (cullin 4B)
- HRAS (HRas proto-oncogene, GTPase)
- ADGRG1 (adhesion G protein-coupled receptor G1)
- MYRF (myelin regulatory factor)
- MIOS (meiosis regulator for oocyte development)
- EIF2B3 (eukaryotic translation initiation factor 2B subunit gamma)
- TNFRSF1A (TNF receptor superfamily member 1A)
- PRICKLE1 (prickle planar cell polarity protein 1)
- LAMB1 (laminin subunit beta 1)
- VPS54 (VPS54 subunit of GARP complex)
- CNTNAP1 (contactin associated protein 1)
- GPM6B (glycoprotein M6B)
- TGFB1 (transforming growth factor beta 1)
- EIF2B5 (eukaryotic translation initiation factor 2B subunit epsilon)
- TENM4 (teneurin transmembrane protein 4)
- ERBB3 (erb-b2 receptor tyrosine kinase 3)
- SHANK3 (SH3 and multiple ankyrin repeat domains 3)
- SOD1 (superoxide dismutase 1)
- FGF10 (fibroblast growth factor 10)
- IL33 (interleukin 33)
- DAB2IP (DAB2 interacting protein)
- CDH2 (cadherin 2)
- CNTN1 (contactin 1)
- ERBB2 (erb-b2 receptor tyrosine kinase 2)
- NCMAP (non-compact myelin associated protein)
- S100A9 (S100 calcium binding protein A9)
- IFNG (interferon gamma)
- CCL3 (chemokine (C-C motif) ligand 3)
- B4GALT6 (beta-1,4-galactosyltransferase 6)
- CX3CL1 (C-X3-C motif chemokine ligand 1)
- EIF2B2 (eukaryotic translation initiation factor 2B subunit beta)
- SIRT2 (sirtuin 2)
- TREM2 (triggering receptor expressed on myeloid cells 2)
- PLP1 (proteolipid protein 1)
- DAG1 (dystroglycan 1)
- SUN2 (Sad1 and UNC84 domain containing 2)
- EIF2B4 (eukaryotic translation initiation factor 2B subunit delta)
- NFIB (nuclear factor I B)
- NR3C1 (nuclear receptor subfamily 3 group C member 1)
- ARHGEF10 (Rho guanine nucleotide exchange factor 10)
- IFNGR1 (interferon gamma receptor 1)
- PMP22 (peripheral myelin protein 22)
- DLL1 (delta like canonical Notch ligand 1)
- NTRK2 (neurotrophic receptor tyrosine kinase 2)
- PALS1 (protein associated with LIN7 1, MAGUK p55 family member)
- MAPK3 (mitogen-activated protein kinase 3)
- C5AR1 (complement C5a receptor 1)
- MAPK1 (mitogen-activated protein kinase 1)
- CLU (clusterin)
- AGER (advanced glycosylation end-product specific receptor)
- DTX1 (deltex E3 ubiquitin ligase 1)
- SLC8A3 (solute carrier family 8 member A3)
- ANO1 (anoctamin 1)
- CD9 (CD9 molecule)
- MMP24 (matrix metallopeptidase 24)
- SOX13 (SRY-box transcription factor 13)
- AZU1 (azurocidin 1)
- RELN (reelin)
- PSEN1 (presenilin 1)
- SHH (sonic hedgehog signaling molecule)
- SOX9 (SRY-box transcription factor 9)
- VTN (vitronectin)
- B4GALT5 (beta-1,4-galactosyltransferase 5)
- NRROS (negative regulator of reactive oxygen species)
- GRB2 (growth factor receptor bound protein 2)
- SOS1 (SOS Ras/Rac guanine nucleotide exchange factor 1)
- NDRG1 (N-myc downstream regulated 1)
- OLIG2 (oligodendrocyte transcription factor 2)
- ADGRG6 (adhesion G protein-coupled receptor G6)
- QKI (QKI, KH domain containing RNA binding)
- HEXB (hexosaminidase subunit beta)
- PLEC (plectin)
- TUBA4A (tubulin alpha 4a)
- MYOC (myocilin)
- GRN (granulin precursor)
- SOX4 (SRY-box transcription factor 4)
- GPR157 (G protein-coupled receptor 157)
- PRX (periaxin)
- CSF1 (colony stimulating factor 1)
- SOX11 (SRY-box transcription factor 11)
- MAP2K1 (mitogen-activated protein kinase kinase 1)
- MDK (midkine)
- TPPP (tubulin polymerization promoting protein)
- SOX10 (SRY-box transcription factor 10)
- METRN (meteorin, glial cell differentiation regulator)
- LGI4 (leucine rich repeat LGI family member 4)
- CDK5 (cyclin dependent kinase 5)
- NF2 (NF2, moesin-ezrin-radixin like (MERLIN) tumor suppressor)
